Organism: Homo sapiens
Source: Enrichr library DepMap CRISPR GeneDependency CellLines 2023
Set type: genes whose CRISPR knockout reduces the fitness of a cancer cell line
Resource: https://depmap.org/

Genes (519):
ABHD11, ABHD15, ACAA1, ACD, ACTR5, ACTRT3, ADSS2, AGPAT5, AHCYL1, AKIRIN1, AMFR, ANAPC13, ANKRD17, ANKRD39, ANP32E, APC, APOBEC3B, APRT, ARF1, ARHGEF2, ARID2, ARL4D, ARMC10, ARMC5, ARPP19,
ASF1B, ATP2B1, ATP5MC1, ATP5ME, ATP5MK, ATP5PO, BCDIN3D, BID, BIRC6, BLTP2, BRCA2, BRD7, BRMS1, C11orf91, C16orf86, C16orf95, C17orf58, C1QBP, C22orf39, C2CD4D, C2orf68, CACNA1A, CACNB3, CAST, CBFB,
CC2D1B, CCDC43, CCND2, CCND3, CCR10, CDC25A, CDK2AP2, CDK6, CENPX, CERCAM, CHTOP, CIAO2A, CITED2, CITED4, CKS2, CLK2, CMIP, CNIH4, CNNM3, CNOT6L, COA3, COA5, COASY, COG4, COMMD6,
COQ2, COX11, COX18, COX5B, COXFA4, CS, CSDE1, CSF2RB, CSKMT, CTXN1, CYC1, DAND5, DAZAP1, DDN, DDRGK1, DHX40, DIP2B, DIPK1A, DLD, DLST, DMXL1, DNAJA1, DNAJC30, DNASE2, DPM2,
DPY30, DROSHA, DSP, DTD2, DUOXA2, DUSP22, DUXA, EFHC1, EFR3A, EIF4E2, ELAPOR1, ELMOD3, ENDOG, EP300, EPB42, EPC2, EPOP, EPS8L3, ERAL1, ERBB2, ESRRB, EXOC8, FAM229A, FAM50A, FAR2,
FARS2, FBLIM1, FBXO11, FDX1, FERMT3, FGD6, FH, FNDC7, FOXO1, FOXO3B, FUCA1, FUT4, GATD3, GIGYF1, GNG5, GOLGA6B, GOLIM4, GRK2, GRSF1, H2AC25, H2AC7, H2AC8, H2BC14, H2BC18, H2BC3,
H3C11, H3C12, H3C3, H3C4, H4C3, HAPSTR1, HARS2, HBS1L, HDAC7, HERPUD1, HES3, HEXIM1, HHEX, HIF1AN, HIGD2A, HIPK1, HNRNPA0, HNRNPA1L2, HOXA11, HOXA9, HOXB5, HOXB7, HOXC5, HOXC9, HOXD13,
HSD17B10, HSPA6, HUS1, HYI, ICMT, IL17D, IL27RA, IPPK, IRS2, ITGA6, JAK2, JMJD6, JOSD1, JTB, KAZALD1, KCNC4, KCND3, KCNJ9, KCNK7, KCTD5, KDM5C, KDM8, KIAA1143, KIFBP, KLF1,
KLHDC8A, KLHL35, KMT2D, KMT5B, KRT33A, KRTAP9-6, LACTB, LAMTOR4, LCMT2, LDB1, LDLR, LEMD3, LENG1, LIAS, LIN9, LRP8, LST1, LTB4R, MACROH2A1, MAIP1, MANF, MARCHF5, MBLAC1, MBTD1, MED10,
MED19, MEF2C, MEMO1, MEN1, METTL23, MFSD1, MICOS10, MIOS, MIPEP, MLLT6, MNT, MOG, MPND, MRI1, MROH7, MRPL12, MRPL16, MRPL17, MRPL24, MRPL28, MRPL50, MRPL51, MRPL58, MRPS18B, MRPS28,
MRPS30, MRPS31, MSL1, MSRB1, MT1X, MT2A, MTFMT, MTRF1L, MUC20, MXRA7, MYB, MYG1, NAA30, NAGK, NAMPT, NDUFA12, NDUFA2, NDUFA5, NDUFA6, NDUFAF4, NDUFB11, NDUFB2, NDUFB4, NDUFB6, NDUFB8,
NDUFC1, NDUFS2, NDUFS3, NDUFV3, NFE2L2, NFKBIE, NFRKB, NISCH, NME2, NOA1, NOTO, NPB, NPEPPS, NR0B2, NR5A2, OAZ1, OLFML3, OR2C3, OR2T2, OR4D2, OR4N2, OR7G2, ORMDL1, OTP, OVCA2,
OVGP1, P2RY6, PABIR1, PAGR1, PALM3, PAQR3, PARL, PBRM1, PCGF1, PCNX3, PDCD6IP, PDCL, PDGFRB, PDS5A, PEX11B, PFKL, PGBDF, PHF12, PIGH, PIGY, PIK3CA, PLEKHM1, POC1A, POFUT4, PPA2,
PPIH, PPM1G, PPM1H, PPP1R1A, PPTC7, PRDX2, PRKAR1A, PROCA1, PRPF39, PSTK, PTMS, PTP4A2, PTTG1, PYURF, QTRT1, RAB10, RABGAP1L, RABIF, RAD23A, RAD54L2, RANBP1, RAP2A, RBM15, RBM15B, RBM33,
RBM5, RCOR1, RDH5, RELA, REV3L, RFC1, RFK, RGP1, RHOA, RHOF, RIDA, RIMBP3, RMND5A, RNF11, RNF168, RPRML, RPUSD2, RPUSD4, RRAGA, RRAGC, RRP36, RSAD1, RUNX1, SAMD4B, SAMHD1,
SAP130, SCAF11, SCG5, SDF2, SDHB, SELENOH, SEPHS2, SEPSECS, SERF2, SETD1B, SETD2, SETDB1, SH3BP5L, SHC1, SIGLEC11, SINHCAF, SIRT3, SIVA1, SLAMF9, SLC20A1, SLC25A38, SLC30A9, SLC35D2, SLC38A2, SLC3A2,
SLC40A1, SLC4A11, SLC4A7, SLC6A17, SLC7A1, SLFNL1, SLIRP, SLX9, SMARCD2, SMG8, SMIM7, SNAP29, SOS1, SOWAHC, SOX4, SPAG4, SPAG5, SPATS1, SPHK1, SPINT1, SPR, SSBP3, SSNA1, SSX5, STAG2,
STARD9, STAT5A, STAT5B, STK3, STOX1, STRC, STRIP1, STX10, STX4, SUZ12, SYNPO2L, TADA2A, TAF1D, TAL1, TAPBP, TBC1D10B, TBL1XR1, TCERG1, TEFM, TEX14, TFAP4, TFPT, TGOLN2, THUMPD1, TIMM8A,
TIMMDC1, TLCD1, TM2D3, TMX2, TNFSF13B, TOR2A, TPRG1L, TRIB2, TRIM28, TRIM61, TSC22D2, TSPYL1, TWF1, TYRO3, UBA6, UBE2A, UBE2E3, UBE2K, UBE2Z, UBIAD1, UBR5, UCHL5, UFL1, UFM1, UGT2A3,
UMPS, UNC119, UQCC1, UQCC3, UQCRB, UQCRQ, USP18, USP30, VAT1, VEZF1, VMO1, VOPP1, VPS36, VPS50, VPS54, WAPL, WASF2, WASHC3, WDR48, WDR76, WDR83OS, WDTC1, XKR8, XYLT2, YOD1,
YPEL1, ZC3H13, ZDHHC18, ZDHHC7, ZFAND5, ZFC3H1, ZFP36L2, ZFPM1, ZMIZ1, ZMYM2, ZMYND8, ZNF217, ZNF281, ZNF469, ZNF658, ZNF683, ZNF69, ZNF785, ZNG1A

Set: Set-2
